# purine ribonucleotide catabolic process

Organism: Homo sapiens
Source: Harmonizome dataset GO Biological Process Annotations
Set type: biological process
Association: gene-biological process associations from curated gene annotations
Measurement: association by literature curation

The chemical reactions and pathways resulting in the breakdown of a purine ribonucleotide, a compound consisting of ribonucleoside (a purine base linked to a ribose sugar) esterified with a phosphate group at either the 3' or 5'-hydroxyl group of the sugar. (Gene Ontology, GO_0009154)

Genes (27):
PDE5A, PDE8B, PDE2A, NUDT18, PDE7B, ITPA, NUDT16, PDE4B, PDE4A, PDE10A, PDE1A, PDE7A, AMPD3, NUDT9, HINT1, NT5E, PDE8A, PDE4C, PDE11A, PDE3A, MLYCD, PDE1B, NUDT7, PDE3B, PDE4D,
PRTFDC1, HPRT1

Link: http://amigo.geneontology.org/amigo/term/GO:0009154
